cdon
Homo sapiens, Harmonizome dataset GeneRIF Biological Term Annotations

cell adhesion associated, oncogene regulated. This gene encodes a cell surface receptor that is a member of the immunoglobulin superfamily. The encoded protein contains three fibronectin type III domains and five immunoglobulin-like C2-type domains. This protein is a member of a cell-surface receptor complex that mediates cell-cell interactions between muscle precursor cells and positively regulates myogenesis. [provided by RefSeq, Aug 2011] (NCBI Entrez Gene Database, 50937)

Set type: biological term
Association: gene-biological term associations from literature-supported statements describing functions of genes
Measurement: association by literature curation

Genes (2):
CDON MIR181A1
